Organism: Homo sapiens
Source: Harmonizome
Chemical-gene interactions curated from literature

3'-deamino-3'-(3-cyano-4-morpholinyl)doxorubicin: TOP1
Trimethaphan: SPN
2-(2,3-dicarboxycyclopropyl)glycine: GRM3, NOS2
benzo(g)chrysene: CYP1A1, GSTP1, TP53
Adenine Nucleotides: AIFM1, ALOX5
omeprazole sulfone: CYP3A4
CHF 4056: BGLAP, ESR1, ESR2
mebeverine: SLC22A2
Metals, Heavy: CAT, GSR
3-(4-azidobenzoyl)-6-hydroxy-2-(4-hydroxyphenyl)benzo(b)thiophene: CFTR
moexipril: SLC15A1, SLC15A2
huperzine A: ACHE, CYP1A2, IL1B, RELA, TNF
  A sesquiterpene alkaloid isolated from a club moss Huperzia serrata that has been shown to exhibit neuroprotective activity. (Chemical Entities of Biological Interest Ontology, CHEBI_78330)
6(hydroxymethyl)-1,4-anthracenedione: CASP2, CASP3, CASP8, CASP9, PARP1
dabrafenib: BRAF
  An organofluorine compound and antineoplastic agent, used as its mesylate salt in treatment of metastatic melanoma. (Chemical Entities of Biological Interest Ontology, CHEBI_75045)
Cystathionine: KYAT1
  A modified amino acid generated by enzymic means from homocysteine and serine. (Chemical Entities of Biological Interest Ontology, CHEBI_17755)
3-(2,4-dichloro-5-methoxyphenyl)-2-sulfanyl-4(3H)-quinazolinone: DNM1L
4-methylumbelliferyl sulfate: SLC22A11, SLC22A9
rimexolone: CD28, CD4, IFNG, IL2, NFKBIA, TNF
N-Methylscopolamine: CHRM1, CHRM2, CHRM3, CHRM4, CHRM5
asiaticoside: CYP2C19, CYP3A4
Oxypurinol: MMP9, SLC22A11, SLC22A12
Medroxyprogesterone: AR, CAT, CYP2C8, FSHB, LPO, SLC22A2
  A 3-oxo Delta(4)-steroid that is pregn-4-ene-3,20-dione substituted by an alpha-hydroxy group at position 17 and a methyl group at position 6. (Chemical Entities of Biological Interest Ontology, CHEBI_6715)
EUK-189: SNCA, SOD2
Memantine: ACHE, APP, CASP3, CASP7
9-mono-N'-methylnorharman: MAOB
1-oleoyl lysophosphatidylcholine: SMAD3
Cystamine: ACTA2, TGM2
  An organic disulfide obtgained by oxidative dimerisation of cysteamine. (Chemical Entities of Biological Interest Ontology, CHEBI_78757)
CMI 392: ALOX5, MPO, PTAFR
Amoxapine: DRD1, DRD2, PRL, TAC1
  A dibenzooxazepine compound having a chloro substituent at the 2-position and a piperazin-1-yl group at the 11-position. (Chemical Entities of Biological Interest Ontology, CHEBI_2675)
arachidonyl-2-chloroethylamide: CNR1, MAPK1, MAPK3

Collection: CTD Gene-Chemical Interactions
